Organism: Xenopus tropicalis
Source: Gene Ontology annotations
Aspect: biological process
Evidence codes: IBA biological aspect of ancestor; IEA electronic annotation

Genes annotated directly (1):
- dhx15 (DEAH-box helicase 15): acts upstream of or within, IEA

Genes annotated directly: involved in, IBA (16):
- dhx58 (DEXH-box helicase 58)
- zbp1 (Z-DNA binding protein 1)
- rigi (RNA sensor RIG-I)
- ifih1 (interferon induced, with helicase C domain 1)
- LOC100486481 (interferon-induced protein with tetratricopeptide repeats 5)
- ifit5 (interferon induced protein with tetratricopeptide repeats 5)
- ifit5 (provisional) (interferon induced protein with tetratricopeptide repeats 5 (provisional))
- morc3 (MORC family CW-type zinc finger 3)
- LOC100487106 (interferon-induced protein with tetratricopeptide repeats 5-like)
- zdhhc1 (zinc finger DHHC-type containing 1)
- LOC101730243
- LOC100486954 (interferon-induced protein with tetratricopeptide repeats 5)
- LOC100490513
- LOC105945150 (MORC family CW-type zinc finger protein 3)
- ifit1b (interferon induced protein with tetratricopeptide repeats 1B)
- LOC101735168 (interferon-induced protein with tetratricopeptide repeats 5)

GO term: antiviral innate immune response
A defense response against viruses mediated through an innate immune response. An innate immune response is mediated by germline encoded components that directly recognize components of potential pathogens.
Identifier: GO:0140374
Parent terms: is a innate immune response; is a defense response to virus
